Gene group: Rna ligases (RNALIG)
Species: Drosophila melanogaster
Database: FlyBase gene groups
Identifier: FBgg0000847
Parent terms: subgroup of Phosphoric ester ligases (PELIG)

Members (1):
- RtcB (RtcB RNA ligase)
